Transcription factor: TIGD2 (tigger transposable element derived 2)
Species: Homo sapiens
Database: ChEA3 tissue library, lymphatic
Content: genes co-expressed with the factor in samples of this tissue

Co-expressed genes (300):
CROT, ENTPD5, SOWAHB, SLC39A11, CGN, PCK2, ACOX3, ELMOD2, SYTL5, PTER, HPGD, TUFT1, AC068533.7, SLC38A4, ACADSB, PGM2, ETFA, GLDC, CHP1, RNF128, TM7SF2, MRPS35, MRPL19, ESRP2, ERBB3,
POTEF, ANKRD13C, COPG1, HMGCS2, RP11-472F14.4, RP1-206D15.5, TBX3, UBXN10, CYP2J2, ACOX1, GFM2, CRB3, PIGO, GRHL1, NIPSNAP1, IDH1, CDS1, PECR, SKP2, RPL7L1P2, PPP2R1B, TMEM97, TYW1, PYCR3, AGA,
TUBA5P, BNIP3P39, DNMT3B, SLC25A10, TOMM34, POLR3B, ECE2, UPK3A, CD46, EPS8L2, TLCD1, AMACR, PEX13, TMEM79, PNPO, APEH, ALDH6A1, EPB41L4B, TBL1XR1, HACD3, ZNF613, OTUD6B, CA2, PKHD1, GGT1,
FTLP14, CYB561D2, CBS, LARP1B, RP11-407N17.3, SEC23B, FZD5, MIA2, ALG1, CCL15, TOMM40L, YIPF1, CIAPIN1, PEBP1, PRMT6, ARG2, ADAM10, ACE2, MCCC2, NAT1, APOO, HDHD3, ECHS1, INSIG1, SLC25A20,
TMED10, PET117, PLPPR1, RPL31P20, SEC24C, UGT2B11, ORC5, LRRC75B, SLC5A3, DCXR, FXYD3, AAGAB, NECAB3, CDH1, ISM2, FGFR3, GLYATL1, NADK2, CMAS, MRPS18A, MESP1, SEC61A1, MSL3B, FAHD2P1, RBBP8NL,
GSS, KLHDC9, RP11-400G3.3, SELENOI, ANXA9, MAGEA1, UGT2A3, FAAH, KRT8, SRP54, AC008132.14, PGAP2, PTPRR, SLC25A15, PLPP6, PPM1H, CTC-559E9.13, MTCH2, ACER2, AC091492.2, FBXW9, CFL1P5, ABHD10, DOLK, PSORS1C2,
ATP5F1B, HINT2, KNSTRN, TMEM53, PLA2G2F, TOX3, DHRS7, LDAH, COA3, GUCA2A, SPICE1, HACL1, SLC27A5, SOX14, TLE6, ALG3, SLC25A13, CBX8, CYP2C19, BAAT, RP11-84C10.1, SUCLG2, TDRD1, DGCR6, MAGEA8,
UGT1A3, SUOX, CYREN, NIT2, LACTB2, TCAIM, BNIP3P24, GOT2, MRPL58, DLGAP1, RPN2, SLC39A2, CYCSP6, CCT8P1, RP11-100E13.3, JPT2, CTC-339O9.2, GPR15LG, SLC23A2, MAP7, GALT, S100G, RP11-601H16.1, CRH, FREM2,
HOXA13, LARS2, FH, AL022344.2, TBL2, CCNYL2, NEBL, PRLR, ANGPTL8, HAVCR1, BNIP3, TMED2, KRT20, SLC6A11, APOC3, CYP2B6, PPAT, KRT10-AS1, GSKIP, AP1S1, CST6, FYTTD1P1, GPR78, AC104451.2, CES2,
PRRC1, APTX, PCCB, COX7A2P1, ZMPSTE24, FAM47E-STBD1, MRPS30, ARHGEF16, SLC33A2, ASIC5, LYPLA1, FAT1, CTD-2269E23.3, CYP8B1, APOA5, PFKFB1, FOXA1, IVD, DHRS2, MMAB, DLD, CYB561, ACY1, ZG16B, DPP3,
SDHA, GPRIN2, TIMM23, KLHL25, MSMO1, PRDX4, CRCP, PRKAG1, AIMP2, SHPK, LRRC20, ERI2, F11, PUF60, RP11-98E6.1, MPC2, RAB17, TIGD6, HGFAC, AC124312.1, BAIAP2L1, ATP6V1H, LDHD, ENOPH1, BMP3,
PCDH10, MAGIX, GDF15, CERS3, SS18L1, SSX2IP, ACOT8, GPHRA, NIPAL1, COA4, LPCAT3, TKFC, PSCA, BSCL2, MBNL3, SMUG1, LMAN2L, TFR2, GADD45G, A1BG, PRKAA1, SERPINA11, COPZ1, CPB2, ZNF682
